# mir-219

Organism: Mus musculus
Source: miEAA, miRBase Family precursor

microRNAs (3):
- mmu-mir-219b
- mmu-mir-219a-1
- mmu-mir-219a-2
